regulation of establishment of cell polarity
Homo sapiens, Gene Ontology annotations

Any process that modulates the frequency, rate or extent of establishment of cell polarity.

Identifier: GO:2000114
Synonyms: regulation of cell polarization
Parent terms: is a regulation of establishment or maintenance of cell polarity
Regulates: regulates establishment of cell polarity
Child terms with annotated genes: regulation of establishment of bipolar cell polarity (1); regulation of establishment of T cell polarity (6); regulation of establishment of cell polarity regulating cell shape (1)
Aspect: biological process
Evidence codes: IBA biological aspect of ancestor; IDA direct assay; IEA electronic annotation; IMP mutant phenotype; ISS sequence or structural similarity; TAS traceable author statement

Genes annotated directly (14):
- ARFGEF1 (ARF guanine nucleotide exchange factor 1): involved in, IMP PMID:22084092
- CDH5 (cadherin 5): involved in, IMP PMID:20332120; IEA
- CYRIB (CYFIP related Rac1 interactor B): involved in, IMP PMID:30250061
- KANK1 (KN motif and ankyrin repeat domains 1): involved in, IMP PMID:22084092
- KIF20B (kinesin family member 20B): involved in, ISS; IEA
- KRIT1 (KRIT1 ankyrin repeat containing): involved in, IMP PMID:20332120; IBA; IEA
- PLEKHG3 (pleckstrin homology and RhoGEF domain containing G3): involved in, IDA PMID:27555588; IBA
- RACK1 (receptor for activated C kinase 1): involved in, ISS
- RAP1B (RAP1B, member of RAS oncogene family): involved in, IMP PMID:20332120
- RIPOR2 (RHO family interacting cell polarization regulator 2): involved in, ISS
- ROCK1 (Rho associated coiled-coil containing protein kinase 1): involved in, TAS PMID:20803696; IEA
- ROCK2 (Rho associated coiled-coil containing protein kinase 2): involved in, TAS PMID:20803696; IEA
- RUFY3 (RUN and FYVE domain containing 3): involved in, ISS
- SHTN1 (shootin 1): involved in, ISS; IEA

Further genes annotated to more specific terms (7):
ABL1 ABL2 ANKFN1 CFL1 DOCK8 FLOT2 GSN
